# tear gland

Organism: Homo sapiens
Source: TISSUES (Jensen lab), knowledge channel; confidence from 1 to 5
Aspect: BrendaTissueOBO

An acinous gland that is about the size and shape of an almond, secretes tears, and is situated laterally and superiorly to the bulb of the eye in a shallow depression on the inner surface of the frontal bone.

Genes annotated directly: confidence 4, UniProtKB-RC (4):
- APOD (apolipoprotein D)
- LACRT (lacritin)
- OPRPN (opiorphin prepropeptide)
- PRR4 (proline rich 4)

Identifier: BTO:0000044
Parent terms: is a excretory gland; part of eye
